GO term: histone deacetylase activity, NAD-dependent
Species: Homo sapiens
Database: Gene Ontology annotations
Description: Catalysis of the reaction: N(6)-acetyl-L-lysyl-[histone] + NAD+ + H2O = L-lysyl-[protein] + 2''-O-acetyl-ADP-D-ribose + nicotinamide. This reaction transfers an acetyl group from a histone to NAD, producing nicotinamide.
Identifier: GO:0017136
Synonyms: NAD-dependent histone deacetylase activity; NAD-dependent histone lysine deacetylase activity
Parent terms: is a histone deacetylase activity; is a NAD-dependent protein lysine deacetylase activity
Child terms with annotated genes: histone H3K14 deacetylase activity, NAD-dependent (1); histone H3K9 deacetylase activity, NAD-dependent (2); histone H4K16 deacetylase activity, NAD-dependent (2); histone H3K18 deacetylase activity, NAD-dependent (2); histone H3K56 deacetylase activity, NAD-dependent (1)
Aspect: molecular function
Evidence codes: IBA biological aspect of ancestor; IDA direct assay; IEA electronic annotation; ISS sequence or structural similarity

Genes annotated directly (5):
- SIRT6 (sirtuin 6): enables, IDA (part of negative regulation of transcription by RNA polymerase II) PMID:24043303; IDA (part of positive regulation of stem cell differentiation; occurs in chromatin) PMID:27912097; ISS
- SIRT1 (sirtuin 1): enables, IDA (has input TP53) PMID:12006491; IDA (has input H1-4) PMID:15469825; IDA PMID:16079181; IDA PMID:16959573; 2 more
- SIRT5 (sirtuin 5): enables, IBA
- SIRT2 (sirtuin 2): enables, IDA PMID:11427894; IDA PMID:12697818; IDA PMID:24177535; IEA; 1 more
- SIRT3 (sirtuin 3): enables, IBA

Shown not to apply (1):
- SIRT2 : enables, IDA PMID:24177535

Further genes annotated to more specific terms (1):
- SIRT7 (sirtuin 7)
